PPM1J (Homo sapiens): relations recorded in MSigDB transcription factor motif sets

PPM1J has its expression controlled by ATF1; GTF3A; ITGAL; MAZ; MTF1; MYOD1; NR3C1; REPIN1; SP1; TCF3; TFAP4; TFDP1; TP53 [PMID 16260627]; UBP1; VDR; ZEB1.